Organism: Candida tropicalis MYA-3404
Source: Gene Ontology annotations
Aspect: molecular function
Evidence codes: IEA electronic annotation

Genes annotated directly (3):
- GSL1 (Gsl1p): enables, IEA
- CTRG_04661: enables, IEA
- GSL2 (Gsl2p): enables, IEA

GO term: 1,3-beta-D-glucan synthase activity
Catalysis of the reaction: UDP-glucose + [(1->3)-beta-D-glucosyl](n) = UDP + [(1->3)-beta-D-glucosyl](n+1).
Identifier: GO:0003843
Synonyms: beta-1,3-glucan synthase activity; callose synthase activity
Parent terms: is a UDP-glucosyltransferase activity
